Set: Abnormal Axon Extension MP:0003651
Species: Mus musculus
Database: Enrichr library MGI Mammalian Phenotype Level 4 2024
Set type: genes associated with a phenotype
Resource: http://www.informatics.jax.org/

Genes (63):
- Arfgef1 (ARF guanine nucleotide exchange factor 1)
- Auts2 (autism susceptibility candidate 2)
- Avil (advillin)
- Basp1 (brain abundant, membrane attached signal protein 1)
- Bax (BCL2-associated X protein)
- Cdk5r1 (cyclin dependent kinase 5, regulatory subunit 1)
- Celf2 (CUGBP, Elav-like family member 2)
- Chn1 (chimerin 1)
- Chst14 (carbohydrate sulfotransferase 14)
- Cntf (ciliary neurotrophic factor)
- Cpeb4 (cytoplasmic polyadenylation element binding protein 4)
- Dlx5 (distal-less homeobox 5)
- Dpysl3 (dihydropyrimidinase-like 3)
- Efhd1 (EF hand domain containing 1)
- Enpp2 (ectonucleotide pyrophosphatase/phosphodiesterase 2)
- Fezf1 (Fez family zinc finger 1)
- Fgf13 (fibroblast growth factor 13)
- Gap43 (growth associated protein 43)
- Gdap1 (ganglioside-induced differentiation-associated-protein 1)
- Gphn (gephyrin)
- Gpm6a (glycoprotein m6a)
- Hspa5 (heat shock protein family A (Hsp70) member 5)
- Kif20b (kinesin family member 20B)
- Kif26a (kinesin family member 26A)
- Kif2a (kinesin family member 2A)
- Klf7 (Kruppel-like transcription factor 7 (ubiquitous))
- L1cam (L1 cell adhesion molecule)
- Lepr (leptin receptor)
- Lrrk2 (leucine-rich repeat kinase 2)
- Map1b (microtubule-associated protein 1B)
- Mapt (microtubule-associated protein tau)
- Megf8 (multiple EGF-like-domains 8)
- Mesp2 (mesoderm posterior 2)
- Met (met proto-oncogene, receptor tyrosine kinase)
- Mmp24 (matrix metallopeptidase 24)
- Musk (muscle, skeletal, receptor tyrosine kinase)
- Ncald (neurocalcin delta)
- Nefh (neurofilament, heavy polypeptide)
- Nfia (nuclear factor I/A)
- Ngef (neuronal guanine nucleotide exchange factor)
- Ngfr (nerve growth factor receptor (TNFR superfamily, member 16))
- Nmnat2 (nicotinamide nucleotide adenylyltransferase 2)
- Nr4a3 (nuclear receptor subfamily 4, group A, member 3)
- Ntrk1 (neurotrophic tyrosine kinase, receptor, type 1)
- Ntrk2 (neurotrophic tyrosine kinase, receptor, type 2)
- Nucleolin (nucleolin multifunctional protein)
- P2ry2 (purinergic receptor P2Y, G-protein coupled 2)
- Pak4 (p21 (RAC1) activated kinase 4)
- Pax2 (paired box 2)
- Pex10 (peroxisomal biogenesis factor 10)
- Prokr2 (prokineticin receptor 2)
- Ptprs (protein tyrosine phosphatase receptor type S)
- Rhoq (ras homolog family member Q)
- Robo1 (roundabout guidance receptor 1)
- Rtn4 (reticulon 4)
- Rtn4r (reticulon 4 receptor)
- Sema7a (sema domain, immunoglobulin domain (Ig), and GPI membrane anchor, (semaphorin) 7A)
- Srrm4 (serine/arginine repetitive matrix 4)
- Tbc1d24 (TBC1 domain family, member 24)
- Thap1 (THAP domain containing, apoptosis associated protein 1)
- Unc5d (unc-5 netrin receptor D)
- Vamp7 (vesicle-associated membrane protein 7)
- Zbtb18 (zinc finger and BTB domain containing 18)
